microRNA set: UNC119B
Species: Homo sapiens
Database: miEAA, NPInter mature

microRNAs (10):
- hsa-miR-548k
- hsa-miR-3164
- hsa-miR-124-3p
- hsa-miR-488-3p
- hsa-miR-888-3p
- hsa-miR-520f-3p
- hsa-miR-520c-3p
- hsa-miR-193a-3p
- hsa-miR-4299
- hsa-miR-193b-3p
